Organism: Xenopus tropicalis
Source: Gene Ontology annotations
Aspect: cellular component
Evidence codes: IBA biological aspect of ancestor; IEA electronic annotation

Genes annotated directly (4):
- gtf2h3: part of, IEA
- mnat1 (MNAT1, CDK activating kinase assembly factor): part of, IEA; IBA
- gtf2h2: part of, IEA; IBA
- cdk7 (cyclin-dependent kinase 7): part of, IEA

Genes annotated directly: part of, IBA (4):
gtf2h5 gtf2h4 gtf2h1 ercc3

Further genes annotated to more specific terms (1):
- ccnh (cyclin H)

GO term: transcription factor TFIIH holo complex
A complex that is capable of kinase activity directed towards the C-terminal Domain (CTD) of the largest subunit of RNA polymerase II and is essential for initiation at RNA polymerase II promoters in vitro. It is composed of the core TFIIH complex and the TFIIK complex.
Identifier: GO:0005675
Synonyms: cyclin-dependent protein kinase activating kinase holoenzyme complex; holo TFIIH complex
Parent terms: is a nuclear cyclin-dependent protein kinase holoenzyme complex; is a carboxy-terminal domain protein kinase complex; is a RNA polymerase II transcription regulator complex; part of RNA polymerase II, holoenzyme
Child terms with annotated genes: transcription factor TFIIK complex (2)
